Organism: Rattus norvegicus
Source: Rat Genome Database disease ontology annotations
Evidence codes: ISO sequence orthology; ISS sequence or structural similarity

Genes annotated directly (1):
- Agrn (agrin): ISO from OMIM; ISO from ClinVar PMID:16199547; ISS from MouseDO

Disease: congenital myasthenic syndrome 8
A congenital myasthenic syndrome characterized by autosomal recessive inheritance of prominent defects of both the pre- and postsynaptic regions and muscle weakness that has material basis in homozygous or compound heterozygous mutation in the AGRN gene on chromosome 1p.
Identifier: DOID:0110657
Synonyms: CMS8; CMSPPD; congenital myasthenic syndrome 8 with pre- and postsynaptic defects; congenital myasthenic syndrome due to agrin deficiency; congenital myasthenic syndrome, with pre- and postsynaptic defects
Parent terms: is a autosomal recessive disease; is a congenital myasthenic syndrome
